Organism: Homo sapiens
Source: miEAA, HMDD precursor

microRNAs (3):
- hsa-mir-122
- hsa-mir-221
- hsa-mir-222

microRNA set: Hepatitis E Virus Infection
